Organism: Homo sapiens
Source: Harmonizome dataset GO Molecular Function Annotations 2025
Set type: molecular function
Association: gene-molecular function associations from curated gene annotations
Measurement: association by literature curation

Genes (36):
- ACD (ACD shelterin complex subunit and telomerase recruitment factor)
- APEX1 (apurinic/apyrimidinic endodeoxyribonuclease 1)
- BLM (BLM RecQ like helicase)
- CTC1 (CST telomere replication complex component 1)
- DNAJC5 (DnaJ heat shock protein family (Hsp40) member C5)
- HMBOX1 (homeobox containing 1)
- HNRNPA2B1 (heterogeneous nuclear ribonucleoprotein A2/B1)
- HNRNPD (heterogeneous nuclear ribonucleoprotein D)
- KDM1A (lysine demethylase 1A)
- PIF1 (PIF1 5'-to-3' DNA helicase)
- POLR1A (RNA polymerase I subunit A)
- POLR1B (RNA polymerase I subunit B)
- POT1 (protection of telomeres 1)
- PURA (purine rich element binding protein A)
- RAD50 (RAD50 double strand break repair protein)
- RPA4 (replication protein A4)
- SMG1 (SMG1 nonsense mediated mRNA decay associated PI3K related kinase)
- SMG5 (SMG5 nonsense mediated mRNA decay factor)
- SMG6 (SMG6 nonsense mediated mRNA decay factor)
- SMG7 (SMG7 nonsense mediated mRNA decay factor)
- STN1 (STN1 subunit of CST complex)
- TELO2 (telomere maintenance 2)
- TEN1 (TEN1 subunit of CST complex)
- TERF1 (telomeric repeat binding factor 1)
- TERF2 (telomeric repeat binding factor 2)
- TERF2IP (TERF2 interacting protein)
- TERT (telomerase reverse transcriptase)
- TINF2 (TERF1 interacting nuclear factor 2)
- UPF1 (UPF1 RNA helicase and ATPase)
- UPF2 (UPF2 regulator of nonsense mediated mRNA decay)
- UPF3A (UPF3A regulator of nonsense mediated mRNA decay)
- WRN (WRN RecQ like helicase)
- XRCC5 (X-ray repair cross complementing 5)
- XRCC6 (X-ray repair cross complementing 6)
- ZBTB10 (zinc finger and BTB domain containing 10)
- ZBTB48 (zinc finger and BTB domain containing 48)

Gene set: telomeric DNA binding
Interacting selectively and non-covalently with a telomere, a specific structure at the end of a linear chromosome required for the integrity and maintenance of the end. (Gene Ontology, GO_0042162)
Link: http://amigo.geneontology.org/amigo/term/GO:0042162
